microRNA set: GO0046512 sphingosine biosynthetic process
Species: Homo sapiens
Database: miEAA, miRWalk GO mature

microRNAs (7):
hsa-miR-122-5p, hsa-miR-16-5p, hsa-miR-186-5p, hsa-miR-191-5p, hsa-miR-30b-5p, hsa-miR-374b-5p, hsa-miR-92a-3p
